Organism: Homo sapiens
Source: miEAA, GO Annotations indirect mature (part 1 of 2)

microRNAs (2533):
hsa-let-7a-2-3p, hsa-let-7a-3p, hsa-let-7a-5p, hsa-let-7b-3p, hsa-let-7b-5p, hsa-let-7c-3p, hsa-let-7c-5p, hsa-let-7d-3p, hsa-let-7d-5p, hsa-let-7e-3p, hsa-let-7e-5p, hsa-let-7f-1-3p, hsa-let-7f-2-3p, hsa-let-7f-5p, hsa-let-7g-3p, hsa-let-7g-5p, hsa-let-7i-3p, hsa-let-7i-5p, hsa-miR-1-3p, hsa-miR-1-5p, hsa-miR-100-3p, hsa-miR-100-5p, hsa-miR-101-3p, hsa-miR-101-5p, hsa-miR-103a-2-5p,
hsa-miR-103a-3p, hsa-miR-103b, hsa-miR-105-3p, hsa-miR-105-5p, hsa-miR-106a-3p, hsa-miR-106a-5p, hsa-miR-106b-3p, hsa-miR-106b-5p, hsa-miR-107, hsa-miR-10a-3p, hsa-miR-10a-5p, hsa-miR-10b-3p, hsa-miR-10b-5p, hsa-miR-1178-3p, hsa-miR-1178-5p, hsa-miR-1179, hsa-miR-1180-3p, hsa-miR-1180-5p, hsa-miR-1182, hsa-miR-1183, hsa-miR-1184, hsa-miR-1185-1-3p, hsa-miR-1185-2-3p, hsa-miR-1185-5p, hsa-miR-1193,
hsa-miR-1197, hsa-miR-1199-3p, hsa-miR-1199-5p, hsa-miR-1200, hsa-miR-1202, hsa-miR-1203, hsa-miR-1204, hsa-miR-1205, hsa-miR-1206, hsa-miR-1207-3p, hsa-miR-1207-5p, hsa-miR-1208, hsa-miR-122-3p, hsa-miR-122-5p, hsa-miR-1224-3p, hsa-miR-1224-5p, hsa-miR-1225-3p, hsa-miR-1225-5p, hsa-miR-1226-3p, hsa-miR-1226-5p, hsa-miR-1227-3p, hsa-miR-1227-5p, hsa-miR-1228-3p, hsa-miR-1228-5p, hsa-miR-1229-3p,
hsa-miR-1229-5p, hsa-miR-122b-3p, hsa-miR-122b-5p, hsa-miR-1231, hsa-miR-1233-3p, hsa-miR-1233-5p, hsa-miR-1234-3p, hsa-miR-1236-3p, hsa-miR-1236-5p, hsa-miR-1237-3p, hsa-miR-1237-5p, hsa-miR-1238-3p, hsa-miR-1238-5p, hsa-miR-124-3p, hsa-miR-124-5p, hsa-miR-1243, hsa-miR-1244, hsa-miR-1245a, hsa-miR-1245b-3p, hsa-miR-1245b-5p, hsa-miR-1246, hsa-miR-1247-3p, hsa-miR-1247-5p, hsa-miR-1248, hsa-miR-1249-3p,
hsa-miR-1249-5p, hsa-miR-1250-3p, hsa-miR-1250-5p, hsa-miR-1251-3p, hsa-miR-1251-5p, hsa-miR-1252-3p, hsa-miR-1252-5p, hsa-miR-1253, hsa-miR-1255a, hsa-miR-1255b-2-3p, hsa-miR-1255b-5p, hsa-miR-1256, hsa-miR-1257, hsa-miR-1258, hsa-miR-125a-3p, hsa-miR-125a-5p, hsa-miR-125b-1-3p, hsa-miR-125b-2-3p, hsa-miR-125b-5p, hsa-miR-126-3p, hsa-miR-126-5p, hsa-miR-1260a, hsa-miR-1260b, hsa-miR-1261, hsa-miR-1262,
hsa-miR-1263, hsa-miR-1264, hsa-miR-1265, hsa-miR-1266-3p, hsa-miR-1266-5p, hsa-miR-1267, hsa-miR-1268a, hsa-miR-1268b, hsa-miR-1269a, hsa-miR-1269b, hsa-miR-127-3p, hsa-miR-127-5p, hsa-miR-1270, hsa-miR-1271-3p, hsa-miR-1271-5p, hsa-miR-1272, hsa-miR-1273c, hsa-miR-1273h-3p, hsa-miR-1273h-5p, hsa-miR-1275, hsa-miR-1276, hsa-miR-1277-3p, hsa-miR-1277-5p, hsa-miR-1278, hsa-miR-1279,
hsa-miR-128-1-5p, hsa-miR-128-2-5p, hsa-miR-128-3p, hsa-miR-1281, hsa-miR-1282, hsa-miR-1283, hsa-miR-1284, hsa-miR-1285-3p, hsa-miR-1285-5p, hsa-miR-1286, hsa-miR-1287-3p, hsa-miR-1287-5p, hsa-miR-1288-3p, hsa-miR-1288-5p, hsa-miR-1289, hsa-miR-129-1-3p, hsa-miR-129-2-3p, hsa-miR-129-5p, hsa-miR-1290, hsa-miR-1291, hsa-miR-1292-3p, hsa-miR-1292-5p, hsa-miR-1293, hsa-miR-1294, hsa-miR-1295a,
hsa-miR-1295b-3p, hsa-miR-1295b-5p, hsa-miR-1296-3p, hsa-miR-1296-5p, hsa-miR-1297, hsa-miR-1298-3p, hsa-miR-1298-5p, hsa-miR-1299, hsa-miR-1301-3p, hsa-miR-1301-5p, hsa-miR-1302, hsa-miR-1303, hsa-miR-1304-3p, hsa-miR-1304-5p, hsa-miR-1305, hsa-miR-1306-3p, hsa-miR-1306-5p, hsa-miR-1307-3p, hsa-miR-130a-3p, hsa-miR-130a-5p, hsa-miR-130b-3p, hsa-miR-130b-5p, hsa-miR-132-3p, hsa-miR-132-5p, hsa-miR-1321,
hsa-miR-1322, hsa-miR-1323, hsa-miR-1324, hsa-miR-133a-3p, hsa-miR-133a-5p, hsa-miR-133b, hsa-miR-134-3p, hsa-miR-134-5p, hsa-miR-1343-3p, hsa-miR-1343-5p, hsa-miR-135a-3p, hsa-miR-135a-5p, hsa-miR-135b-3p, hsa-miR-135b-5p, hsa-miR-136-3p, hsa-miR-136-5p, hsa-miR-137-3p, hsa-miR-138-1-3p, hsa-miR-138-2-3p, hsa-miR-138-5p, hsa-miR-139-3p, hsa-miR-139-5p, hsa-miR-140-3p, hsa-miR-140-5p, hsa-miR-141-3p,
hsa-miR-141-5p, hsa-miR-142-3p, hsa-miR-142-5p, hsa-miR-143-3p, hsa-miR-143-5p, hsa-miR-144-3p, hsa-miR-144-5p, hsa-miR-145-3p, hsa-miR-145-5p, hsa-miR-1468-3p, hsa-miR-1468-5p, hsa-miR-1469, hsa-miR-146a-3p, hsa-miR-146a-5p, hsa-miR-146b-3p, hsa-miR-146b-5p, hsa-miR-1470, hsa-miR-1471, hsa-miR-147a, hsa-miR-147b-3p, hsa-miR-148a-3p, hsa-miR-148a-5p, hsa-miR-148b-3p, hsa-miR-148b-5p, hsa-miR-149-3p,
hsa-miR-149-5p, hsa-miR-150-3p, hsa-miR-150-5p, hsa-miR-151a-3p, hsa-miR-151a-5p, hsa-miR-151b, hsa-miR-152-3p, hsa-miR-152-5p, hsa-miR-153-3p, hsa-miR-153-5p, hsa-miR-1537-3p, hsa-miR-1537-5p, hsa-miR-1538, hsa-miR-1539, hsa-miR-154-3p, hsa-miR-154-5p, hsa-miR-155-3p, hsa-miR-155-5p, hsa-miR-1587, hsa-miR-15a-3p, hsa-miR-15a-5p, hsa-miR-15b-3p, hsa-miR-15b-5p, hsa-miR-16-1-3p, hsa-miR-16-2-3p,
hsa-miR-16-5p, hsa-miR-17-3p, hsa-miR-17-5p, hsa-miR-181a-2-3p, hsa-miR-181a-3p, hsa-miR-181a-5p, hsa-miR-181b-2-3p, hsa-miR-181b-3p, hsa-miR-181b-5p, hsa-miR-181c-3p, hsa-miR-181c-5p, hsa-miR-181d-3p, hsa-miR-181d-5p, hsa-miR-182-3p, hsa-miR-182-5p, hsa-miR-1825, hsa-miR-1827, hsa-miR-183-3p, hsa-miR-183-5p, hsa-miR-184, hsa-miR-185-3p, hsa-miR-185-5p, hsa-miR-186-3p, hsa-miR-186-5p, hsa-miR-187-3p,
hsa-miR-187-5p, hsa-miR-188-3p, hsa-miR-188-5p, hsa-miR-18a-3p, hsa-miR-18a-5p, hsa-miR-18b-3p, hsa-miR-18b-5p, hsa-miR-1908-3p, hsa-miR-1908-5p, hsa-miR-1909-3p, hsa-miR-1909-5p, hsa-miR-190a-3p, hsa-miR-190a-5p, hsa-miR-190b-5p, hsa-miR-191-3p, hsa-miR-191-5p, hsa-miR-1910-3p, hsa-miR-1910-5p, hsa-miR-1911-3p, hsa-miR-1911-5p, hsa-miR-1912-3p, hsa-miR-1913, hsa-miR-1914-3p, hsa-miR-1914-5p, hsa-miR-1915-3p,
hsa-miR-1915-5p, hsa-miR-192-3p, hsa-miR-192-5p, hsa-miR-193a-3p, hsa-miR-193a-5p, hsa-miR-193b-3p, hsa-miR-193b-5p, hsa-miR-194-3p, hsa-miR-194-5p, hsa-miR-195-3p, hsa-miR-195-5p, hsa-miR-196a-3p, hsa-miR-196a-5p, hsa-miR-196b-3p, hsa-miR-196b-5p, hsa-miR-197-3p, hsa-miR-197-5p, hsa-miR-1972, hsa-miR-1976, hsa-miR-198, hsa-miR-199a-3p, hsa-miR-199a-5p, hsa-miR-199b-3p, hsa-miR-199b-5p, hsa-miR-19a-3p,
hsa-miR-19a-5p, hsa-miR-19b-1-5p, hsa-miR-19b-2-5p, hsa-miR-19b-3p, hsa-miR-200a-3p, hsa-miR-200a-5p, hsa-miR-200b-3p, hsa-miR-200b-5p, hsa-miR-200c-3p, hsa-miR-200c-5p, hsa-miR-202-3p, hsa-miR-202-5p, hsa-miR-203a-3p, hsa-miR-203a-5p, hsa-miR-203b-3p, hsa-miR-203b-5p, hsa-miR-204-3p, hsa-miR-204-5p, hsa-miR-205-3p, hsa-miR-205-5p, hsa-miR-2052, hsa-miR-2053, hsa-miR-2054, hsa-miR-206, hsa-miR-208a-3p,
hsa-miR-208a-5p, hsa-miR-208b-3p, hsa-miR-208b-5p, hsa-miR-20a-3p, hsa-miR-20a-5p, hsa-miR-20b-3p, hsa-miR-20b-5p, hsa-miR-21-3p, hsa-miR-21-5p, hsa-miR-210-3p, hsa-miR-210-5p, hsa-miR-211-3p, hsa-miR-211-5p, hsa-miR-2110, hsa-miR-2113, hsa-miR-2114-3p, hsa-miR-2114-5p, hsa-miR-2115-3p, hsa-miR-2115-5p, hsa-miR-2116-3p, hsa-miR-2116-5p, hsa-miR-2117, hsa-miR-212-3p, hsa-miR-212-5p, hsa-miR-214-3p,
hsa-miR-214-5p, hsa-miR-215-3p, hsa-miR-215-5p, hsa-miR-216a-3p, hsa-miR-216a-5p, hsa-miR-216b-3p, hsa-miR-216b-5p, hsa-miR-217-5p, hsa-miR-218-1-3p, hsa-miR-218-2-3p, hsa-miR-218-5p, hsa-miR-219a-1-3p, hsa-miR-219a-2-3p, hsa-miR-219a-5p, hsa-miR-219b-3p, hsa-miR-219b-5p, hsa-miR-22-3p, hsa-miR-22-5p, hsa-miR-221-3p, hsa-miR-221-5p, hsa-miR-222-3p, hsa-miR-222-5p, hsa-miR-223-3p, hsa-miR-223-5p, hsa-miR-224-3p,
hsa-miR-224-5p, hsa-miR-2276-3p, hsa-miR-2276-5p, hsa-miR-2277-3p, hsa-miR-2277-5p, hsa-miR-2278, hsa-miR-2355-3p, hsa-miR-2355-5p, hsa-miR-2392, hsa-miR-23a-3p, hsa-miR-23a-5p, hsa-miR-23b-3p, hsa-miR-23b-5p, hsa-miR-23c, hsa-miR-24-1-5p, hsa-miR-24-2-5p, hsa-miR-24-3p, hsa-miR-2467-3p, hsa-miR-2467-5p, hsa-miR-25-3p, hsa-miR-25-5p, hsa-miR-2681-3p, hsa-miR-2681-5p, hsa-miR-2682-3p, hsa-miR-2682-5p,
hsa-miR-26a-1-3p, hsa-miR-26a-2-3p, hsa-miR-26a-5p, hsa-miR-26b-3p, hsa-miR-26b-5p, hsa-miR-27a-3p, hsa-miR-27a-5p, hsa-miR-27b-3p, hsa-miR-27b-5p, hsa-miR-28-3p, hsa-miR-28-5p, hsa-miR-2861, hsa-miR-2909, hsa-miR-296-3p, hsa-miR-296-5p, hsa-miR-297, hsa-miR-298, hsa-miR-299-3p, hsa-miR-299-5p, hsa-miR-29a-3p, hsa-miR-29a-5p, hsa-miR-29b-1-5p, hsa-miR-29b-2-5p, hsa-miR-29b-3p, hsa-miR-29c-3p,
hsa-miR-300, hsa-miR-301a-3p, hsa-miR-301a-5p, hsa-miR-301b-3p, hsa-miR-301b-5p, hsa-miR-302a-3p, hsa-miR-302a-5p, hsa-miR-302b-3p, hsa-miR-302b-5p, hsa-miR-302c-3p, hsa-miR-302c-5p, hsa-miR-302d-3p, hsa-miR-302d-5p, hsa-miR-302e, hsa-miR-302f, hsa-miR-3064-3p, hsa-miR-3064-5p, hsa-miR-3065-3p, hsa-miR-3065-5p, hsa-miR-3074-3p, hsa-miR-3074-5p, hsa-miR-30a-3p, hsa-miR-30a-5p, hsa-miR-30b-3p, hsa-miR-30b-5p,
hsa-miR-30c-1-3p, hsa-miR-30c-2-3p, hsa-miR-30c-5p, hsa-miR-30d-3p, hsa-miR-30d-5p, hsa-miR-30e-3p, hsa-miR-30e-5p, hsa-miR-31-3p, hsa-miR-31-5p, hsa-miR-3115, hsa-miR-3116, hsa-miR-3117-3p, hsa-miR-3117-5p, hsa-miR-3118, hsa-miR-3119, hsa-miR-3120-3p, hsa-miR-3120-5p, hsa-miR-3121-3p, hsa-miR-3121-5p, hsa-miR-3122, hsa-miR-3123, hsa-miR-3124-3p, hsa-miR-3125, hsa-miR-3126-3p, hsa-miR-3126-5p,
hsa-miR-3127-3p, hsa-miR-3127-5p, hsa-miR-3128, hsa-miR-3129-3p, hsa-miR-3129-5p, hsa-miR-3130-3p, hsa-miR-3130-5p, hsa-miR-3131, hsa-miR-3132, hsa-miR-3133, hsa-miR-3134, hsa-miR-3135a, hsa-miR-3135b, hsa-miR-3136-3p, hsa-miR-3136-5p, hsa-miR-3137, hsa-miR-3138, hsa-miR-3139, hsa-miR-3140-3p, hsa-miR-3140-5p, hsa-miR-3141, hsa-miR-3142, hsa-miR-3143, hsa-miR-3144-3p, hsa-miR-3144-5p,
hsa-miR-3145-3p, hsa-miR-3145-5p, hsa-miR-3146, hsa-miR-3147, hsa-miR-3148, hsa-miR-3149, hsa-miR-3150a-3p, hsa-miR-3150a-5p, hsa-miR-3150b-3p, hsa-miR-3150b-5p, hsa-miR-3151-3p, hsa-miR-3151-5p, hsa-miR-3152-3p, hsa-miR-3152-5p, hsa-miR-3153, hsa-miR-3154, hsa-miR-3155a, hsa-miR-3155b, hsa-miR-3156-3p, hsa-miR-3156-5p, hsa-miR-3157-3p, hsa-miR-3157-5p, hsa-miR-3158-3p, hsa-miR-3158-5p, hsa-miR-3159,
hsa-miR-3160-3p, hsa-miR-3160-5p, hsa-miR-3161, hsa-miR-3162-3p, hsa-miR-3162-5p, hsa-miR-3163, hsa-miR-3164, hsa-miR-3165, hsa-miR-3166, hsa-miR-3167, hsa-miR-3168, hsa-miR-3169, hsa-miR-3170, hsa-miR-3171, hsa-miR-3173-3p, hsa-miR-3173-5p, hsa-miR-3174, hsa-miR-3175, hsa-miR-3176, hsa-miR-3177-3p, hsa-miR-3177-5p, hsa-miR-3178, hsa-miR-3179, hsa-miR-3180, hsa-miR-3180-3p,
hsa-miR-3180-5p, hsa-miR-3181, hsa-miR-3182, hsa-miR-3183, hsa-miR-3184-3p, hsa-miR-3184-5p, hsa-miR-3185, hsa-miR-3186-3p, hsa-miR-3186-5p, hsa-miR-3187-3p, hsa-miR-3187-5p, hsa-miR-3188, hsa-miR-3189-3p, hsa-miR-3189-5p, hsa-miR-3190-3p, hsa-miR-3190-5p, hsa-miR-3191-3p, hsa-miR-3191-5p, hsa-miR-3192-3p, hsa-miR-3192-5p, hsa-miR-3193, hsa-miR-3194-3p, hsa-miR-3194-5p, hsa-miR-3195, hsa-miR-3196,
hsa-miR-3197, hsa-miR-3198, hsa-miR-3199, hsa-miR-32-3p, hsa-miR-32-5p, hsa-miR-3200-3p, hsa-miR-3200-5p, hsa-miR-3201, hsa-miR-3202, hsa-miR-320a-3p, hsa-miR-320b, hsa-miR-320c, hsa-miR-320d, hsa-miR-320e, hsa-miR-323a-3p, hsa-miR-323a-5p, hsa-miR-323b-3p, hsa-miR-323b-5p, hsa-miR-324-3p, hsa-miR-324-5p, hsa-miR-325, hsa-miR-326, hsa-miR-328-3p, hsa-miR-328-5p, hsa-miR-329-3p,
hsa-miR-329-5p, hsa-miR-330-3p, hsa-miR-330-5p, hsa-miR-331-3p, hsa-miR-331-5p, hsa-miR-335-3p, hsa-miR-335-5p, hsa-miR-337-3p, hsa-miR-337-5p, hsa-miR-338-3p, hsa-miR-338-5p, hsa-miR-339-3p, hsa-miR-339-5p, hsa-miR-33a-3p, hsa-miR-33a-5p, hsa-miR-33b-3p, hsa-miR-33b-5p, hsa-miR-340-3p, hsa-miR-340-5p, hsa-miR-342-3p, hsa-miR-342-5p, hsa-miR-345-3p, hsa-miR-345-5p, hsa-miR-346, hsa-miR-34a-3p,
hsa-miR-34a-5p, hsa-miR-34b-3p, hsa-miR-34b-5p, hsa-miR-34c-3p, hsa-miR-34c-5p, hsa-miR-3529-3p, hsa-miR-3529-5p, hsa-miR-3605-5p, hsa-miR-3606-3p, hsa-miR-3606-5p, hsa-miR-3609, hsa-miR-361-3p, hsa-miR-361-5p, hsa-miR-3610, hsa-miR-3611, hsa-miR-3612, hsa-miR-3613-3p, hsa-miR-3613-5p, hsa-miR-3614-3p, hsa-miR-3614-5p, hsa-miR-3615, hsa-miR-3616-3p, hsa-miR-3616-5p, hsa-miR-3617-3p, hsa-miR-3617-5p,
hsa-miR-3618, hsa-miR-3619-3p, hsa-miR-3619-5p, hsa-miR-362-3p, hsa-miR-362-5p, hsa-miR-3620-3p, hsa-miR-3620-5p, hsa-miR-3621, hsa-miR-3622a-3p, hsa-miR-3622a-5p, hsa-miR-3622b-3p, hsa-miR-3622b-5p, hsa-miR-363-3p, hsa-miR-363-5p, hsa-miR-3646, hsa-miR-3648, hsa-miR-3649, hsa-miR-3650, hsa-miR-3651, hsa-miR-3652, hsa-miR-3654, hsa-miR-3655, hsa-miR-3657, hsa-miR-3658, hsa-miR-3659,
hsa-miR-365a-3p, hsa-miR-365a-5p, hsa-miR-365b-3p, hsa-miR-365b-5p, hsa-miR-3660, hsa-miR-3661, hsa-miR-3662, hsa-miR-3663-3p, hsa-miR-3663-5p, hsa-miR-3664-3p, hsa-miR-3664-5p, hsa-miR-3665, hsa-miR-3666, hsa-miR-3667-3p, hsa-miR-3667-5p, hsa-miR-3668, hsa-miR-367-3p, hsa-miR-367-5p, hsa-miR-3670, hsa-miR-3671, hsa-miR-3672, hsa-miR-3674, hsa-miR-3675-3p, hsa-miR-3675-5p, hsa-miR-3677-3p,
hsa-miR-3677-5p, hsa-miR-3678-3p, hsa-miR-3678-5p, hsa-miR-3679-3p, hsa-miR-3679-5p, hsa-miR-3680-3p, hsa-miR-3680-5p, hsa-miR-3681-3p, hsa-miR-3681-5p, hsa-miR-3682-3p, hsa-miR-3682-5p, hsa-miR-3683, hsa-miR-3684, hsa-miR-3685, hsa-miR-3686, hsa-miR-3688-3p, hsa-miR-3688-5p, hsa-miR-3689a-3p, hsa-miR-3689a-5p, hsa-miR-3689b-3p, hsa-miR-3689b-5p, hsa-miR-3689c, hsa-miR-3689d, hsa-miR-3689e, hsa-miR-3689f,
hsa-miR-369-3p, hsa-miR-3690, hsa-miR-3691-3p, hsa-miR-3691-5p, hsa-miR-3692-3p, hsa-miR-3692-5p, hsa-miR-370-3p, hsa-miR-370-5p, hsa-miR-3713, hsa-miR-3714, hsa-miR-371a-3p, hsa-miR-371a-5p, hsa-miR-371b-3p, hsa-miR-371b-5p, hsa-miR-372-3p, hsa-miR-372-5p, hsa-miR-373-3p, hsa-miR-373-5p, hsa-miR-374a-3p, hsa-miR-374a-5p, hsa-miR-374b-3p, hsa-miR-374b-5p, hsa-miR-374c-3p, hsa-miR-374c-5p, hsa-miR-375-3p,
hsa-miR-376a-2-5p, hsa-miR-376a-3p, hsa-miR-376a-5p, hsa-miR-376b-3p, hsa-miR-376b-5p, hsa-miR-376c-3p, hsa-miR-376c-5p, hsa-miR-377-3p, hsa-miR-377-5p, hsa-miR-378a-3p, hsa-miR-378a-5p, hsa-miR-378b, hsa-miR-378c, hsa-miR-378d, hsa-miR-378e, hsa-miR-378f, hsa-miR-378g, hsa-miR-378h, hsa-miR-378i, hsa-miR-378j, hsa-miR-379-3p, hsa-miR-379-5p, hsa-miR-380-3p, hsa-miR-380-5p, hsa-miR-381-3p,
hsa-miR-381-5p, hsa-miR-382-3p, hsa-miR-382-5p, hsa-miR-383-3p, hsa-miR-383-5p, hsa-miR-384, hsa-miR-3907, hsa-miR-3908, hsa-miR-3909, hsa-miR-3910, hsa-miR-3911, hsa-miR-3912-3p, hsa-miR-3912-5p, hsa-miR-3913-3p, hsa-miR-3913-5p, hsa-miR-3914, hsa-miR-3915, hsa-miR-3916, hsa-miR-3917, hsa-miR-3918, hsa-miR-3919, hsa-miR-3920, hsa-miR-3921, hsa-miR-3922-3p, hsa-miR-3922-5p,
hsa-miR-3923, hsa-miR-3924, hsa-miR-3925-3p, hsa-miR-3925-5p, hsa-miR-3926, hsa-miR-3927-3p, hsa-miR-3927-5p, hsa-miR-3928-3p, hsa-miR-3928-5p, hsa-miR-3929, hsa-miR-3934-3p, hsa-miR-3934-5p, hsa-miR-3935, hsa-miR-3936, hsa-miR-3937, hsa-miR-3938, hsa-miR-3939, hsa-miR-3940-3p, hsa-miR-3940-5p, hsa-miR-3941, hsa-miR-3942-3p, hsa-miR-3942-5p, hsa-miR-3943, hsa-miR-3944-5p, hsa-miR-3945,
hsa-miR-3960, hsa-miR-3972, hsa-miR-3973, hsa-miR-3974, hsa-miR-3975, hsa-miR-3976, hsa-miR-3977, hsa-miR-3978, hsa-miR-409-3p, hsa-miR-409-5p, hsa-miR-410-3p, hsa-miR-410-5p, hsa-miR-411-3p, hsa-miR-411-5p, hsa-miR-412-3p, hsa-miR-412-5p, hsa-miR-421, hsa-miR-422a, hsa-miR-423-3p, hsa-miR-423-5p, hsa-miR-424-3p, hsa-miR-424-5p, hsa-miR-425-3p, hsa-miR-425-5p, hsa-miR-4251,
hsa-miR-4252, hsa-miR-4253, hsa-miR-4254, hsa-miR-4255, hsa-miR-4256, hsa-miR-4257, hsa-miR-4258, hsa-miR-4259, hsa-miR-4260, hsa-miR-4261, hsa-miR-4262, hsa-miR-4263, hsa-miR-4264, hsa-miR-4265, hsa-miR-4266, hsa-miR-4267, hsa-miR-4268, hsa-miR-4269, hsa-miR-4270, hsa-miR-4271, hsa-miR-4272, hsa-miR-4273, hsa-miR-4274, hsa-miR-4275, hsa-miR-4276,
hsa-miR-4277, hsa-miR-4278, hsa-miR-4279, hsa-miR-4280, hsa-miR-4281, hsa-miR-4282, hsa-miR-4283, hsa-miR-4284, hsa-miR-4285, hsa-miR-4286, hsa-miR-4287, hsa-miR-4288, hsa-miR-4289, hsa-miR-429, hsa-miR-4290, hsa-miR-4291, hsa-miR-4292, hsa-miR-4293, hsa-miR-4294, hsa-miR-4295, hsa-miR-4296, hsa-miR-4297, hsa-miR-4298, hsa-miR-4299, hsa-miR-4300,
hsa-miR-4301, hsa-miR-4302, hsa-miR-4303, hsa-miR-4305, hsa-miR-4306, hsa-miR-4307, hsa-miR-4308, hsa-miR-4309, hsa-miR-431-3p, hsa-miR-431-5p, hsa-miR-4310, hsa-miR-4311, hsa-miR-4312, hsa-miR-4313, hsa-miR-4314, hsa-miR-4315, hsa-miR-4316, hsa-miR-4317, hsa-miR-4318, hsa-miR-4319, hsa-miR-432-3p, hsa-miR-432-5p, hsa-miR-4320, hsa-miR-4321, hsa-miR-4322,
hsa-miR-4323, hsa-miR-4324, hsa-miR-4325, hsa-miR-4326, hsa-miR-4327, hsa-miR-4328, hsa-miR-4329, hsa-miR-433-3p, hsa-miR-433-5p, hsa-miR-4330, hsa-miR-4418, hsa-miR-4420, hsa-miR-4421, hsa-miR-4422, hsa-miR-4423-3p, hsa-miR-4423-5p, hsa-miR-4424, hsa-miR-4425, hsa-miR-4426, hsa-miR-4427, hsa-miR-4428, hsa-miR-4429, hsa-miR-4430, hsa-miR-4431, hsa-miR-4432,
hsa-miR-4433a-3p, hsa-miR-4433a-5p, hsa-miR-4433b-3p, hsa-miR-4433b-5p, hsa-miR-4434, hsa-miR-4435, hsa-miR-4436a, hsa-miR-4436b-3p, hsa-miR-4436b-5p, hsa-miR-4437, hsa-miR-4438, hsa-miR-4439, hsa-miR-4440, hsa-miR-4441, hsa-miR-4442, hsa-miR-4443, hsa-miR-4444, hsa-miR-4445-3p, hsa-miR-4445-5p, hsa-miR-4446-3p, hsa-miR-4446-5p, hsa-miR-4447, hsa-miR-4448, hsa-miR-4449, hsa-miR-4450,
hsa-miR-4451, hsa-miR-4452, hsa-miR-4453, hsa-miR-4454, hsa-miR-4455, hsa-miR-4456, hsa-miR-4457, hsa-miR-4458, hsa-miR-4460, hsa-miR-4462, hsa-miR-4463, hsa-miR-4464, hsa-miR-4465, hsa-miR-4466, hsa-miR-4467, hsa-miR-4468, hsa-miR-4469, hsa-miR-4470, hsa-miR-4471, hsa-miR-4472, hsa-miR-4473, hsa-miR-4474-3p, hsa-miR-4474-5p, hsa-miR-4475, hsa-miR-4476,
hsa-miR-4477a, hsa-miR-4477b, hsa-miR-4478, hsa-miR-4479, hsa-miR-448, hsa-miR-4480, hsa-miR-4481, hsa-miR-4482-3p, hsa-miR-4482-5p, hsa-miR-4483, hsa-miR-4484, hsa-miR-4485-3p, hsa-miR-4485-5p, hsa-miR-4486, hsa-miR-4487, hsa-miR-4488, hsa-miR-4489, hsa-miR-4490, hsa-miR-4491, hsa-miR-4492, hsa-miR-4493, hsa-miR-4494, hsa-miR-4495, hsa-miR-4496, hsa-miR-4497,
hsa-miR-4498, hsa-miR-4499, hsa-miR-449a, hsa-miR-449b-3p, hsa-miR-449b-5p, hsa-miR-449c-3p, hsa-miR-449c-5p, hsa-miR-4500, hsa-miR-4501, hsa-miR-4502, hsa-miR-4503, hsa-miR-4504, hsa-miR-4505, hsa-miR-4506, hsa-miR-4507, hsa-miR-4508, hsa-miR-4509, hsa-miR-450a-1-3p, hsa-miR-450a-2-3p, hsa-miR-450a-5p, hsa-miR-450b-3p, hsa-miR-450b-5p, hsa-miR-4510, hsa-miR-4511, hsa-miR-4512,
hsa-miR-4513, hsa-miR-4514, hsa-miR-4515, hsa-miR-4516, hsa-miR-4517, hsa-miR-4518, hsa-miR-4519, hsa-miR-451a, hsa-miR-451b, hsa-miR-452-3p, hsa-miR-452-5p, hsa-miR-4520-2-3p, hsa-miR-4520-3p, hsa-miR-4521, hsa-miR-4522, hsa-miR-4523, hsa-miR-4524a-3p, hsa-miR-4524a-5p, hsa-miR-4524b-3p, hsa-miR-4524b-5p, hsa-miR-4525, hsa-miR-4526, hsa-miR-4527, hsa-miR-4528, hsa-miR-4529-3p,
hsa-miR-4529-5p, hsa-miR-4530, hsa-miR-4531, hsa-miR-4533, hsa-miR-4534, hsa-miR-4535, hsa-miR-4536-3p, hsa-miR-4536-5p, hsa-miR-4537, hsa-miR-4538, hsa-miR-4539, hsa-miR-454-3p, hsa-miR-454-5p, hsa-miR-4540, hsa-miR-455-3p, hsa-miR-455-5p, hsa-miR-4632-3p, hsa-miR-4632-5p, hsa-miR-4633-3p, hsa-miR-4633-5p, hsa-miR-4634, hsa-miR-4635, hsa-miR-4636, hsa-miR-4637, hsa-miR-4638-3p,
hsa-miR-4638-5p, hsa-miR-4639-3p, hsa-miR-4639-5p, hsa-miR-4640-3p, hsa-miR-4640-5p, hsa-miR-4641, hsa-miR-4642, hsa-miR-4643, hsa-miR-4644, hsa-miR-4645-3p, hsa-miR-4645-5p, hsa-miR-4646-3p, hsa-miR-4646-5p, hsa-miR-4647, hsa-miR-4648, hsa-miR-4649-3p, hsa-miR-4649-5p, hsa-miR-4650-3p, hsa-miR-4650-5p, hsa-miR-4651, hsa-miR-4652-3p, hsa-miR-4652-5p, hsa-miR-4653-3p, hsa-miR-4653-5p, hsa-miR-4654,
hsa-miR-4655-5p, hsa-miR-4656, hsa-miR-4657, hsa-miR-4658, hsa-miR-4659a-3p, hsa-miR-4659a-5p, hsa-miR-4659b-3p, hsa-miR-4659b-5p, hsa-miR-466, hsa-miR-4660, hsa-miR-4661-3p, hsa-miR-4661-5p, hsa-miR-4662a-3p, hsa-miR-4662a-5p, hsa-miR-4662b, hsa-miR-4663, hsa-miR-4664-5p, hsa-miR-4665-3p, hsa-miR-4665-5p, hsa-miR-4666a-3p, hsa-miR-4666a-5p, hsa-miR-4666b, hsa-miR-4667-3p, hsa-miR-4667-5p, hsa-miR-4668-3p,
hsa-miR-4668-5p, hsa-miR-4669, hsa-miR-4670-3p, hsa-miR-4670-5p, hsa-miR-4671-3p, hsa-miR-4671-5p, hsa-miR-4672, hsa-miR-4673, hsa-miR-4674, hsa-miR-4675, hsa-miR-4676-3p, hsa-miR-4676-5p, hsa-miR-4677-3p, hsa-miR-4677-5p, hsa-miR-4678, hsa-miR-4679, hsa-miR-4680-3p, hsa-miR-4680-5p, hsa-miR-4681, hsa-miR-4682, hsa-miR-4683, hsa-miR-4684-3p, hsa-miR-4684-5p, hsa-miR-4685-3p, hsa-miR-4685-5p,
hsa-miR-4686, hsa-miR-4687-3p, hsa-miR-4687-5p, hsa-miR-4688, hsa-miR-4689, hsa-miR-4690-3p, hsa-miR-4690-5p, hsa-miR-4691-3p, hsa-miR-4691-5p, hsa-miR-4692, hsa-miR-4693-3p, hsa-miR-4693-5p, hsa-miR-4694-3p, hsa-miR-4694-5p, hsa-miR-4695-3p, hsa-miR-4695-5p, hsa-miR-4696, hsa-miR-4697-3p, hsa-miR-4697-5p, hsa-miR-4698, hsa-miR-4699-3p, hsa-miR-4699-5p, hsa-miR-4700-3p, hsa-miR-4700-5p, hsa-miR-4701-3p,
hsa-miR-4701-5p, hsa-miR-4703-3p, hsa-miR-4703-5p, hsa-miR-4704-3p, hsa-miR-4704-5p, hsa-miR-4705, hsa-miR-4706, hsa-miR-4707-3p, hsa-miR-4707-5p, hsa-miR-4708-3p, hsa-miR-4708-5p, hsa-miR-4709-3p, hsa-miR-4709-5p, hsa-miR-4710, hsa-miR-4711-3p, hsa-miR-4711-5p, hsa-miR-4712-3p, hsa-miR-4712-5p, hsa-miR-4713-3p, hsa-miR-4713-5p, hsa-miR-4714-3p, hsa-miR-4714-5p, hsa-miR-4715-3p, hsa-miR-4715-5p, hsa-miR-4716-3p,
hsa-miR-4716-5p, hsa-miR-4717-3p, hsa-miR-4717-5p, hsa-miR-4718, hsa-miR-4719, hsa-miR-4720-3p, hsa-miR-4720-5p, hsa-miR-4721, hsa-miR-4722-3p, hsa-miR-4722-5p, hsa-miR-4723-3p, hsa-miR-4723-5p, hsa-miR-4724-3p, hsa-miR-4724-5p, hsa-miR-4725-3p, hsa-miR-4725-5p, hsa-miR-4726-3p, hsa-miR-4726-5p, hsa-miR-4727-3p, hsa-miR-4727-5p, hsa-miR-4728-3p, hsa-miR-4728-5p, hsa-miR-4729, hsa-miR-4730, hsa-miR-4731-3p

microRNA set: membrane (GO:0016020)
